microRNA set: negative regulation of lysosomal protein catabolic process (GO:1905166)
Species: Homo sapiens
Database: miEAA, GO Annotations indirect mature

microRNAs (47):
- hsa-miR-125b-5p
- hsa-miR-132-3p
- hsa-miR-155-5p
- hsa-miR-15a-3p
- hsa-miR-16-5p
- hsa-miR-181a-5p
- hsa-miR-181b-5p
- hsa-miR-181c-5p
- hsa-miR-181d-5p
- hsa-miR-183-5p
- hsa-miR-193b-3p
- hsa-miR-19a-3p
- hsa-miR-19b-3p
- hsa-miR-212-3p
- hsa-miR-24-3p
- hsa-miR-2467-5p
- hsa-miR-27b-3p
- hsa-miR-3120-3p
- hsa-miR-32-3p
- hsa-miR-335-5p
- hsa-miR-3609
- hsa-miR-374a-5p
- hsa-miR-3919
- hsa-miR-4262
- hsa-miR-4470
- hsa-miR-4643
- hsa-miR-466
- hsa-miR-4753-5p
- hsa-miR-4756-3p
- hsa-miR-4775
- hsa-miR-4789-3p
- hsa-miR-548ah-5p
- hsa-miR-548aj-5p
- hsa-miR-548az-5p
- hsa-miR-548f-5p
- hsa-miR-548g-5p
- hsa-miR-548t-5p
- hsa-miR-548x-5p
- hsa-miR-615-3p
- hsa-miR-6758-5p
- hsa-miR-6768-3p
- hsa-miR-6847-3p
- hsa-miR-6854-5p
- hsa-miR-6856-5p
- hsa-miR-8066
- hsa-miR-93-5p
- hsa-miR-95-5p
